diguanylate cyclase activity
Pseudomonas aeruginosa PAO1, Gene Ontology annotations

Catalysis of the reaction: 2 GTP = cyclic di-3',5'-guanylate + 2 diphosphate + 2 H+.

Identifier: GO:0052621
Parent terms: is a nucleotidyltransferase activity
Aspect: molecular function
Evidence codes: EXP inferred from experiment; IBA biological aspect of ancestor; IDA direct assay; IEA electronic annotation; IMP mutant phenotype

Genes annotated directly (14):
- PA5487 (hypothetical protein): enables, IDA PMID:16477007; EXP PMID:25809128; IEA; IBA
- PA3177 (hypothetical protein): enables, IMP PMID:30082282; IEA; IBA
- PA1107 (hypothetical protein): enables, IDA PMID:16477007; IDA PMID:20978535; IEA; IBA
- PA0169 (hypothetical protein): enables, IEA; IBA
- PA1851 (hypothetical protein): enables, IEA; IBA
- PA2870 (hypothetical protein): enables, IDA PMID:16477007; IEA; IBA
- PA0847 (hypothetical protein): enables, IDA PMID:16477007; IBA
- mucR (signaling protein): enables, IDA PMID:16477007; IDA PMID:23729646; IEA
- wspR (two-component response regulator): enables, IMP PMID:12426335; IDA PMID:16477007; IEA; IBA
- PA2771 (hypothetical protein): enables, IDA PMID:27388857
- tpbB (diguanylate cyclase): enables, IDA PMID:16477007; IMP PMID:19543378; EXP PMID:20300602; EXP PMID:24278422; 2 more
- PA3343 (hypothetical protein): enables, IDA PMID:16477007; IEA; IBA
- PA4843 (two-component response regulator): enables, EXP PMID:24603766; IMP PMID:24603766; IDA PMID:24891445; IEA; 1 more
- PA4332 (hypothetical protein): enables, IDA PMID:17586642; IEA; IBA

Genes annotated directly: enables, IBA (6):
morA PA0285 PA0290 PA0338 PA0575 PA1181
